# MP_OVARY_DEGENERATION

Organism: Mus musculus
Source: MSigDB 2026.2.Mm, Mammalian Phenotype Ontology

a retrogressive impairment of function or destruction of one or both ovaries

Members (8):
Atm Brca2 Gmnc Meiosin Msh5 Nbn Taf4b Terb1

Exact source: MP:0013236
